# dehydroepiandrosterone

Organism: Homo sapiens
Source: Harmonizome dataset GAD Gene-Disease Associations
Set type: disease
Association: gene-disease associations curated from genetic association studies
Measurement: genetic association by data aggregation from genome-wide association and other genetic association studies

An androstanoid that is androst-5-ene substituted by an beta-hydroxy group at position 3 and an oxo group at position 17. It is a naturally occurring steroid hormone produced by the adrenal glands. (Chemical Entities of Biological Interest Ontology, CHEBI_28689)

Genes (11):
ADAM23 C10orf55 CTNNA3 FAT3 JPH1 MAGI2 MAP2K5 PCSK5 TMEM196 TXNDC15 ZCCHC2
